GO term: alpha-N-acetylglucosaminidase activity
Species: Sus scrofa
Database: Gene Ontology annotations
Description: Catalysis of the hydrolysis of terminal non-reducing N-acetyl-D-glucosamine residues in N-acetyl-alpha-D-glucosaminides.
Identifier: GO:0004561
Parent terms: is a hexosaminidase activity
Aspect: molecular function
Evidence codes: IBA biological aspect of ancestor; IEA electronic annotation

Genes annotated directly (1):
- NAGLU (N-acetyl-alpha-glucosaminidase): enables, IEA; IBA
